# Endothelial cells, Diaphragm

Organism: Mus musculus
Source: singleCellBase
Tissue: Diaphragm

Markers, PMID 30283141 (1):
Pecam1

Papers: Single-cell transcriptomics of 20 Mouse organs creates a Tabula Muris
